Organism: Homo sapiens
Source: ChEA3 tissue library, endocrine glands
Content: genes co-expressed with the factor in samples of this tissue

Co-expressed genes (300):
FAM216A, RP11-503N18.5, TNFRSF17, OSBPL6, ZNF321P, TIMM21, CA14, DLX6, MTCO1P14, ZNF660, RP11-382D8.5, EFNA5, SPRYD7, CTD-2062F14.2, PBLD, B3GNT4, POLN, RP11-270M14.1, ANKRD62, ZNF492, ASB18, DNAJC24, SYT9, MOV10L1, MSANTD1,
HYLS1, ADD2, CACNB4, RBM22P2, RP11-484L7.1, DECR2, L1TD1, POU5F1, SH2D3A, OSTC, ROCK1P1, CHEK2, SPAAR, GBP1P1, AC129778.2, KLRG1, MTCYBP18, EFCAB12, ICA1L, MLANA, SLC25A33, TMEM67, DLEU1, NUDT6, RP11-324H7.1,
AIPL1, ZNF425, STPG1, LUZP2, PIGW, GOLGA6L22, GDPGP1, TVP23C, CTC-512J14.7, CHAF1B, RPL7AP73, VRK3, SLC23A3, DHRS7B, ZNF774, TEDDM1, NLRP12, GPR12, ZNF684, SLC25A45, MTCO2P12, RP11-522B15.6, DGUOK, ZNF584, COMMD3,
UBE2N, TBCCD1, WIPF3, ZNF90P1, TNIP3, ST3GAL2, GPALPP1, HDHD5, RAD51C, RP1-34L19.1, AFMID, USP9YP3, NIM1K, ZNG1C, ZNF320, KLHL7, MYT1L, RFX2, RP11-745A24.2, RP11-69M1.3, CACNA1F, SEC14L3, BCL2L15, KIAA2012, RP11-713C19.2,
RPSAP48, RP11-38O23.4, NOS1, TRPM8, HMGB1P39, SYCP3, SLC60A1, MYB, COMMD4, CACNA1G, RIMKLA, TRABD2A, NTNG1, RP11-280O24.3, PLA2G1B, RP11-606M12.1, RP11-111M22.2, LMOD3, TIMM8A, FAM174C, RP11-15G8.1, BMS1P15, HEPACAM, TMEM17, RP11-157G21.2,
PIMREG, CDKL1, TIMCCP1, CD180, GADD45G, AURKB, AC073065.3, PHACTR1, MTND2P8, ALDH8A1, NKIRAS2, TMEM156, TRIM59, POLR2D, CTD-2026D20.3, NCALD, VMAC, RASGEF1B, SPIB, SELENOH, FKBP9P1, ELOCP33, TUBBP1, CSNK2B, MYOZ3,
DIS3L, NPM1P40, RP11-307P22.1, C3orf62, RP11-628J14.1, NUCLEOLINP1, RP11-254B13.4, TBPL2, GRIA3, RPL34P26, AC004953.1, MICOS13, GAPDHP69, UQCRH, HNRNPA1P40, SYTL4, GSDMA, SCML4, COX6C, BEND2, PRXL2C, RTL8C, RPSAP36, DHX33, RPS26P47,
MAEL, MIX23, RP11-386I23.1, TACR2, CFAP97D1, CHRM2, NPAS3, SAMD15, ZNF26, UTS2B, CELF4, ITPRIPL1, ZNF396, MIS12, ZNF302, KCNJ3, CTD-3131K8.1, AURKAIP1, NDUFA8, NALF1, ZNF273, CTD-2521M24.4, KLLN, ZNF519, B3GAT2,
GMEB1, ADGRG4, COMMD3-BMI1, HS3ST1, ARHGEF39, GPM6A, LRRC69, SINHCAFP3, OPRK1, COL21A1, ZNF18, SIGLEC11, CEP43, DMGDH, SMAGP, PRR19, RP1-190J20.2, CALM2P4, HSD17B2, GCC1, RP11-560G2.2, LETM1, CTD-2301A4.1, CYP4F22, RP11-353H3.1,
APTX, ZNF708, RP11-793I11.1, SRRD, KCNC2, TMEM154, DCC, ZNF605, SENP5, SRGAP2B, ZNG1E, RP11-209A2.1, METTL8, MOGAT3, DHODH, GPR35, MMACHC, ZDHHC12, RPSAP29, AC013404.1, RP11-93O17.2, KCNG4, TBC1D27P, C10orf67, C4BPB,
TEFM, RP3-375P9.2, RP11-325L12.3, RP11-475C16.1, ST8SIA1, ENTREP3, MRPS17P1, SCHIP1, RP3-499B10.3, GGTA1P, FAM180A, NOG, HNF4A, EMX2, ZNF595, RPL15P2, TLR6, GMFB, SLC3A1, C12orf60, IAPP, C4BPA, CTC-487M23.8, APOOL, DAW1,
NDUFAF3, DUXAP7, LCTL, MRPS9, H4C15, PABIR3, PCDH9, ZNF230, AFF3, CEP41, RP11-286N22.8, SLC30A10, CYP4F3, PPP1R14A, ARMH4, MTX1, HMGN1P14, PTGIR, ARID5B, CCDC157, RPL7P48, KRABD2, AMER2, MTCO1P53, DCAKD

Transcription factor: ZNF284 (zinc finger protein 284)
